GO term: thiamine pyrophosphate binding
Species: Xenopus laevis
Database: Gene Ontology annotations
Description: Binding to thiamine pyrophosphate, the diphosphoric ester of thiamine. Acts as a coenzyme of several (de)carboxylases, transketolases, and alpha-oxoacid dehydrogenases.
Identifier: GO:0030976
Synonyms: aneurine pyrophosphate binding; cocarboxylase binding; diphosphothiamin binding; thiamin pyrophosphate binding; TPP binding
Parent terms: is a vitamin binding; is a anion binding; is a cation binding; is a quaternary ammonium group binding; is a heterocyclic compound binding; is a sulfur compound binding
Aspect: molecular function
Evidence codes: IEA electronic annotation; ISS sequence or structural similarity

Genes annotated directly (1):
- ogdh.S (oxoglutarate dehydrogenase S homeolog): enables, IEA; ISS

Genes annotated directly: enables, IEA (5):
- ogdh.L (oxoglutarate dehydrogenase L homeolog)
- ogdhl.L (oxoglutarate dehydrogenase like L homeolog)
- dhtkd1.L (dehydrogenase E1 and transketolase domain containing 1 L homeolog)
- ilvbl (ilvB (bacterial acetolactate synthase)-like)
- hacl1.L (2-hydroxyacyl-CoA lyase 1 L homeolog)
